Compound: tebanicline
Species: Homo sapiens
Database: Probes & Drugs

Targets (12):
- CHRNA1 (cholinergic receptor nicotinic alpha 1 subunit): biochemical pActivity 5.24
- CHRNA10 (cholinergic receptor nicotinic alpha 10 subunit): biochemical pActivity 10.4
- CHRNA2 (cholinergic receptor nicotinic alpha 2 subunit): biochemical pActivity 10.4
- CHRNA3 (cholinergic receptor nicotinic alpha 3 subunit): biochemical pActivity 10.4
- CHRNA4 (cholinergic receptor nicotinic alpha 4 subunit): agonist, partial agonist; biochemical pActivity 10.43
- CHRNA5 (cholinergic receptor nicotinic alpha 5 subunit): biochemical pActivity 10.4
- CHRNA6 (cholinergic receptor nicotinic alpha 6 subunit): biochemical pActivity 10.4
- CHRNA7 (cholinergic receptor nicotinic alpha 7 subunit): biochemical pActivity 10.4
- CHRNA9 (cholinergic receptor nicotinic alpha 9 subunit): biochemical pActivity 10.4
- CHRNB2 (cholinergic receptor nicotinic beta 2 subunit): biochemical pActivity 10.4
- CHRNB3 (cholinergic receptor nicotinic beta 3 subunit): biochemical pActivity 10.4
- CHRNB4 (cholinergic receptor nicotinic beta 4 subunit): biochemical pActivity 10.4
